Organism: Homo sapiens
Source: Enrichr library DSigDB
Set type: genes related to a drug: targets, kinase assay hits, perturbation signatures and literature links
Resource: http://tanlab.ucdenver.edu/DSigDB/DSigDBv1.0/

Genes (33):
- NAT1 (N-acetyltransferase 1)
- CYP3A4 (cytochrome P450 family 3 subfamily A member 4)
- GLS (glutaminase)
- CCL20 (C-C motif chemokine ligand 20)
- VDR (vitamin D receptor)
- PLA2G7 (phospholipase A2 group VII)
- HPGD (15-hydroxyprostaglandin dehydrogenase)
- TPM3 (tropomyosin 3)
- CASP1 (caspase 1)
- HSD17B10 (hydroxysteroid 17-beta dehydrogenase 10)
- SLCO1B3 (solute carrier organic anion transporter family member 1B3)
- ESR1 (estrogen receptor 1)
- TNF (tumor necrosis factor)
- POLK (DNA polymerase kappa)
- CYP2C19 (cytochrome P450 family 2 subfamily C member 19)
- PADI4 (peptidyl arginine deiminase 4)
- MCL1 (MCL1 apoptosis regulator, BCL2 family member)
- IL1B (interleukin 1 beta)
- IL2RA (interleukin 2 receptor subunit alpha)
- ITGA4 (integrin subunit alpha 4)
- TIMP2 (TIMP metallopeptidase inhibitor 2)
- IL2 (interleukin 2)
- GAPDH (glyceraldehyde-3-phosphate dehydrogenase)
- PARP1 (poly(ADP-ribose) polymerase 1)
- BCL2L1 (BCL2 like 1)
- SLCO2B1 (solute carrier organic anion transporter family member 2B1)
- EHMT2 (euchromatic histone lysine methyltransferase 2)
- GSTO1 (glutathione S-transferase omega 1)
- RECQL (RecQ like helicase)
- CXCL1 (C-X-C motif chemokine ligand 1)
- NAT2 (N-acetyltransferase 2)
- USP1 (ubiquitin specific peptidase 1)
- SLCO1B1 (solute carrier organic anion transporter family member 1B1)

Gene set: 5-Aminosalicylic acid CTD 00007308
